Frank-Ter Haar syndrome
Mus musculus, Alliance of Genome Resources disease annotations

An otopalatodigital syndrome spectrum disorder characterized by megalocornea, multiple skeletal anomalies, characteristic facial dysmorphism (wide fontanels, prominent forehead, hypertelorism, prominent eyes, full cheeks, and micrognathia) and developmental delay that has material basis in homozygous or compound heterozygous mutation in the SH3PXD2B gene on chromosome 5q35.1.

Identifier: DOID:0111789
Synonyms: BORRONE DERMATOCARDIOSKELETAL SYNDROME; Borrone Di Rocco Crovato Syndrome; FTHS; megalocornea, multiple skeletal anomalies, and developmental delay; Melnick-Needles syndrome, autosomal recessive; SH3PXD2B-RELATED CONDITION
Parent terms: is a autosomal recessive disease; is a otopalatodigital syndrome spectrum disorder; is a congenital heart disease; is a syndrome; is a skin disease; is a arthropathy; is a Developmental Disabilities; is a mitral valve prolapse
Evidence codes: IEA electronic annotation; TAS traceable author statement

Associated genes (1):
- Sh3pxd2b (SH3 and PX domains 2B): implicated, TAS (Sh3pxd2b<nee>) PMID:41521804 | implicated via orthology, IEA based on SH3PXD2B (Hsa), sh3pxd2b (Dre)
